Organism: Homo sapiens
Source: miEAA, miRPathDB GO Molecular function mature

microRNAs (1):
hsa-miR-34a-5p

microRNA set: FBXO family protein binding
